Organism: Danio rerio
Source: FishEnrichr library GO Molecular Function 2018
Set type: genes annotated to a Gene Ontology molecular function

Genes (16):
aqp1a, rh50, rhag, rhbg, rhcga, rhcgb, rhcgl1, rhd, si:ch211-117c9, slc12a2, slc18a1, slc18a2, slc44a4, slc6a4a, slc6a4b, slc6a8

Set: ammonium transmembrane transporter activity (GO:0008519)
